Disease: Keratoderma Palmoplantaris Transgrediens
Species: Rattus norvegicus
Database: Rat Genome Database disease ontology annotations
Identifier: DOID:9005662
Synonyms: Erythrokeratodermia Figurata, Congenital Familial, in Plaques; Erythrokeratodermia Variabilis with Erythema Gyratum Repens; Greither Disease; Keratosis palmoplantaris transgrediens et progrediens; transgrediens et progrediens palmoplantar keratoderma
Parent terms: is a erythrokeratodermia variabilis; is a palmoplantar keratosis
Evidence codes: ISO sequence orthology

Genes annotated directly (1):
- Gjb3 (gap junction protein, beta 3): ISO from ClinVar PMID:24033266
